Organism: Homo sapiens
Source: Enrichr library Rare Diseases AutoRIF ARCHS4 Predictions
Set type: genes associated with a disease
Resource: https://amp.pharm.mssm.edu/geneshot/

Genes (200):
SNAP25, MAPK8IP2, WDTC1, NCDN, SLC1A2, NRGN, CPLX1, PTK2B, RIMS3, MADD, SEPTIN5, DIRAS2, TPCN1, WBP2, IDS, ATP2B3, PPP2R5B, THRA, KCNS1, ATP6V1B2, HCN2, GABBR1, MBP, STXBP1, ABR,
VAMP2, TOM1L2, SLC6A7, IQSEC2, KCNC3, NAPA, TOM1, CD68, RPH3A, KCNC1, PHF24, PSAP, MGAT1, SLC17A7, SNPH, CHN1, KCNAB2, SYN1, ZER1, SYT7, SCN2B, NPTXR, C1QC, VSNL1, KCNA2,
RAP1GAP, PPP3R1, FAM163B, KCNT1, HPCAL4, GAK, PRKAR1B, CALM1, PPP2R2C, PPP1R9B, RAB3A, ADAM11, B3GAT1, CD14, ARHGEF11, GRINA, GAS7, SNAP91, SNCB, SYN2, CAMK2B, SIRPA, MAP1A, SLC6A17, SCAMP5,
CLSTN3, TMEM59L, IQSEC1, YWHAH, NCS1, PHYHIP, KCNJ4, SLC12A5, CEND1, GABRD, SCN1B, NRXN2, AK5, KCNJ9, GRIN1, AGAP2, GDI1, CAMTA2, SLC6A1, SPTBN4, USF2, TOLLIP, ATP6V0A1, DGKZ, CADM3,
SLC22A17, SYP, ACO2, SLC43A2, TMEM127, LMTK1, MAPRE3, SPRYD3, MINK1, ITM2B, TUBB4A, TEF, ABCA2, ATP6V0C, NDRG4, DNAJB2, SLCO2B1, SYNGR1, CTSZ, CALM3, KIF5A, TMEM151B, NUCB1, IGSF8, UNC13A,
RASGRF1, CHRM1, GNAO1, DNAJC5, DLGAP1, PLEKHB1, PACSIN1, LYNX1, TP53INP2, BCL2L2, PDZD4, FOXO4, PLEKHM2, CBX7, SLC25A23, KIAA0513, DAGLA, DLG4, CABP1, EPB41L3, ALDH2, SPTAN1, AIFM3, SEPTIN4, ITPK1,
ATP1A3, NDRG2, RASSF4, PSD, NAPB, GRN, MCF2L, BRSK1, PIP5K1C, BSN, GPRC5B, CPLX2, MAPK8IP3, PLD3, CHMP4B, RALGDS, MAPK8IP1, PNMA8B, CAMK2A, MTURN, ARL8A, ARHGEF10L, RUNDC3A, DMTN, LGI3,
KIF1A, RAB6B, CAMKK2, KCNH3, TPPP, SULT4A1, RP5-1187M17.10, PI4KA, ASPNAT, FBXL16, ATP2B2, STX1B, FCGRT, SV2B, FAIM2, DNM1, NGEF, RXRA, GABARAPL1, PRKACA, SLC15A3, RAB5B, HAPLN4, DNAJC6, SLC8A2

Gene set: Stiff person syndrome
